Relations of Homo sapiens NPIPB3 in curated interaction databases, through Pathway Commons

NPIPB3 interacts with DDX39A (BioGRID) [PMID 32393512]; MDM2 (BioGRID) [PMID 24124579].